# Adult podocyte, Kidney

Organism: Homo sapiens
Source: CellMarker 2.0
Tissue: Kidney
Condition: normal

Marker genes (5):
- WT1 (WT1 transcription factor): review (PMID 34843404)
- CDKN1C (cyclin dependent kinase inhibitor 1C): review (PMID 34843404)
- SYNPO (synaptopodin): review (PMID 34843404)
- NPHS2 (NPHS2 stomatin family member, podocin): review (PMID 34843404)
- NPHS1 (NPHS1 adhesion molecule, nephrin): review (PMID 34843404)

Papers: How Many Cell Types Are in the Kidney and What Do They Do. Annual review of physiology 2021 (PMID 34843404)
